Gene set: MONOMAC6
Species: Homo sapiens
Database: Harmonizome dataset Achilles Cell Line Gene Essentiality Profiles
Description: Human acute monocytic leukemia cell line; established from the peripheral blood of a 64-year-old man with relapsed acute monocytic leukemia (AML FAB M5) in 1985 following myeloid metaplasia. Sister cell line of MONO-MAC-1. (BRENDA Tissue and Enzyme Source Ontology, BTO_0002333)
Set type: cell line
Association: gene-cell line associations by sensitivity of cell line to gene knockdown
Measurement: relative cell proliferation

Increased fitness (320):
SNTB1, MRRF, ARPIN-AP3S2, KCTD7, TSG101, SYT4, TRPV3, ZNF521, CD47, CLEC4F, MAN1A1, FERMT1, PRKAR1A, BTNL3, PKD2L1, ALS2CL, FBXW7, ZKSCAN4, YWHAE, ZNF22, IQGAP1, GOPC, TTC23, DLK2, CPN1,
SCGB1A1, NUMBL, CBR1, OR2T5, AKR1A1, ADAMTS16, PFDN1, MAN1A2, MPPE1, KIR2DS5, FBXO5, KIF16B, EIF2B1, OR5M1, ONECUT2, ZNF611, ZNF320, MYO1A, MCM4, DYNLL1, ADRA1B, FOXD1, STX17, DPP9, PDCD4,
CRCP, TULP4, TRIM17, HS6ST3, COX6A1, PAN3, WT1, SLAMF7, SV2B, P2RY6, AP3S2, FANCD2, CBR3, OR10A5, TP73, GK2, GPX3, PRG2, UGGT1, CD109, CD58, SPTBN4, MAP4K2, SPRYD7, TFB1M,
SLC25A13, SLC35D4, F2, PLSCR2, MSANTD2, MARF1, ARFGAP3, PCLO, SLAMF1, PDE6D, NDUFA1, P2RX7, NRDC, RAB23, SMPD1, PLA2R1, GNAQ, KIF1C, SLC16A14, ACP7, MFSD11, ATXN10, CLEC3B, OPA3, PGF,
MMP2, PNPLA8, NTF3, HBG1, KLHL9, FCRL5, EXO1, DHX15, SRP9, MMP27, KIR2DS1, SLC35E1, CLK1, ADH6, RNF144B, SLC18B1, SERPINB8, CXCL10, ANK3, CCL8, USP32, SPHK1, TRPC4, CFLAR, IRX6,
PLEKHA5, ATN1, H2BC5, CENPN, ADAMDEC1, MDM4, PTPN1, AGPS, SLC35A4, ALDOA, HUNK, FCGBP, C17orf75, POU2AF1, STX4, CASP6, UGP2, KHDRBS1, KIF1B, DERA, RNF17, STAT3, GLS2, PHAX, XPOT,
PDE6A, MTHFR, NDUFA5, SBNO1, SLC25A15, ARHGAP1, POU1F1, DCLRE1C, FZD3, PRPF3, CHDH, CD274, NUP58, ARSB, AP1G1, PLK2, EPS15L1, KIR2DS2, HERC1, QRSL1, NME6, AMY2A, CTRL, RBBP6, AK8,
GRIN1, NQO1, ZNF701, PPP2R2A, FRAS1, IGSF8, CAMK2G, ATRX, LIPH, NINJ2, FXN, IGFBP6, E4F1, SPTAN1, PI4KAP2, CHEK1, QARS, UMODL1, GRM6, ZNF773, SCARF1, CAMK4, RAP2A, AMDHD2, SLC16A8,
ZNF525, CTSC, GJC1, RNF148, TCL1A, ATP6V1E2, OR52L1, TXNRD1, TSHZ1, PPARD, PCSK1, AKR1C3, INHBA, PAPSS2, ACOX1, TXNDC8, LUC7L, PPP1R16B, BMPR2, USP30, UIMC1, SPINK4, BHMT2, PNPLA6, TNFSF12-TNFSF13,
OR1S1, CHID1, PRPSAP1, LIG3, POLN, PRP4K, ATP5MF-PTCD1, H2BP1, NKX2-5, SNAPC4, SRBD1, ADIPOR2, ALDH7A1, CD84, NAV3, TEX30, GRINA, RNF39, C1orf87, MPPED1, UHMK1, ZNF440, GTF3A, ZBTB33, MTA3,
KDM4A, KCNA6, PPARG, LALBA, HDAC7, PDE7A, ARHGAP39, ZNF230, POLRMT, CELF3, S1PR2, SCN1A, MAPK13, SECISBP2L, CXCL11, IDH3B, CYB5A, ATP6V1G2, THPO, SYT11, IRF9, PNLIP, PDCL3, GIMAP4, ZNF430,
PPIL4, SLC12A6, GCLM, ROCK1, PKD2, CBLL1, ZNF211, TBX3, IL17RC, LARS1, CXCL16, AOC3, PRKAR2A, HHAT, RALGAPA1, AKR7A2P1, PI4KA, THNSL1, ITGB1, KIR3DL2, NCOA3, OR2B2, SIN3B, MCM3, SLC10A3,
DHRS4L2, EGFR, HNRNPAB, COG3, ARHGAP26, ESX1, NDUFV2, EVPL, BRF2, PPP1R12A, KCNJ15, PPP1R12B, HTR6, ACAT2, TRPV5, ARNT, NDUFAF1, SERPINB5, FARS2, GAD2

Decreased fitness (407):
CEBPA FLT3 SMARCB1 YBX1 SLC23A1 CDK2 CBFB MYB TARBP1 PFN1 ACSL6 EBF2 ZNF45 IRF2BP1 SMARCC1 ZNF496 DPF2 ACTR6 EMX1 UBB MYBL2 GPX4 PMM1 ZNF479 ANXA3
PSMD14 KAT6A GATA4 ATP1A1 MED13L PTS CEBPD CRYBB1 USP14 FOXK2 TRIM41 SMAD9 ZEB2 ADSS1 MLLT1 HTR2C DUSP22 CENPF NINJ1 NOXA1 WNK3 PHF5A DDX5 GBX2 SF3A1
OXSR1 ACLY WBP11 NFKBIA GRAP PLCH1 IRF2BP2 TIMP3 POLR1C BEGAIN NAE1 ZC3H13 PECR DHH IL3RA SMARCE1 OTUB2 TAF1B DNM2 IFNA13 SLC2A9 IL31RA GPR22 BCL2 LBX1
SNRPF LOC647208 AURKB ADGRD2 TRIM68 DDX47 USP40 CTNNBL1 FXYD1 PDHB RYK THADA ITGA6 SETBP1 PAF1 BARHL1 SREBF2 SLC16A5 L3MBTL1 PDHA1 ACTC1 OTUD7A H4C9 GMDS GMPR
IFNA1 BCR TWIST2 TSC22D4 SDR9C7 CDC37 PSMD9 HOXA10 RPRD1A SF3B2 TOPORS NUTF2 ABHD16A POLR2J PSMB3 RPS19 TTLL4 H1-10 LOC390705 MEX3D WSB2 FZD9 ZNF584 DRD2 SLC6A4
HNRNPC CANX RANBP2 PGM1 SUPT5H DECR1 PTGER1 OR1E1 ZNF576 SCNN1G EFHC1 DNASE1L2 TYROBP ERVFRD-1 ICAM4 AGBL3 INPP5F CELA2B EXOC2 CX3CL1 NDOR1 IFT20 NEB ERCC6L ANKRD29
HTRA4 TBX21 OR6B3 FOXL2 BRD4 H3C4 LRP3 KCTD6 PRDM16 CPSF1 FBXO15 GPSM1 MYH9 H4C16 NR2F6 PCDHGB3 MEN1 MRPS21 ALAS1 RNF19B IL1R1 NCOA2 PEG3 SIN3A RET
TSSK3 TBXT OLIG3 JDP2 RAB43 SPI1 NUP155 AGPAT2 MAP3K12 TCOF1 GNAT1 ARF4 GRIA4 ARHGAP35 PHKB H2AC8 KIF5A IL9R ABL1 SOX18 TRIM23 H2AC25 OR2T1 SGCB ENO1
LSM2 RLF CALML3 TGIF2 ANXA8L1 HRK ALG10B SKAP1 MBIP ZNF623 LDHB CAPN5 BCL2L10 PFAS EFCAB3 PIK3CD E2F1 CACNA1F VAPA ADGRF5 HYOU1 CCNJ SUZ12 CEACAM3 AXL
MLKL HDAC8 CHRD RPSAP9 ZNF227 CYP2W1 LHX5 ITGA4 RAB11A PCSK6 TRRAP TRIM62 SDK1 MAST2 POU2F3 PLCD3 CBLL2 ADAMTS18 IL12RB1 EPHA6 HMGB1 OR51V1 BRD8 TNFRSF10D MXD3
RPSA ONECUT1 GPR31 ZNF345 KCNJ9 KARS1 HSF1 SP1 E2F3 AGA PRKN COPZ1 PKHD1 PTGS1 NACA PHF11 BTAF1 UBE2F-SCLY KLK1 NECTIN2 JMJD1C METTL14 PPID RNASEH2A CLIP1
KITLG CNGB3 TNFSF13B ZNF800 GCNT2 ZNF490 MORC3 ACBD3 ZC3H18 DMAP1 INTS4 ARCN1 PTER CYP2C9 MYBPH LPGAT1 GRIN2B CCDC71 H3-4 KDR COPS2 PCDHGA11 HNRNPH1 PRDM12 ITGB4
MAT2B ERF POLG2 FLCN MLC1 UCP3 GABRA3 ALG12 NPHP4 GYS2 PUF60 NPTN ALX4 ZNF57 CP HNRNPA0 HSD17B12 CCR7 RDH10 MTA1 SNX1 PTPN7 TDRD9 HECW2 ELAC2
CHD8 B3GAT2 SLC25A23 OR2T12 UBTF RB1 SMARCA5 DUXA RNF20 PCDHB9 CARD9 POLR2J4 SSBP4 GUCA2A SUPV3L1 TMEM94 FBXW11 RNF183 ADORA1 TENT4A FKBP1A CACNA2D2 RUVBL2 RPL37 NUP93
DNAJB4 LOXL4 LBR DDX49 FNDC3B PROKR2 GPX1 RBM17 CTDSP1 RXRG BACH2 KDM1A ZC3HAV1 NPC1 DICER1 RPS6KA4 LTK LRSAM1 IFNA17 ABCD2 H2AC7 NACA4P WWP2 ZNF154 RASAL1
PTGDS MAP3K8 CDK13 SEC24B NGB MS4A7 PLPP2 YEATS4 KCNB2 CYBRD1 OTUD7B CHST14 WNK1 ACTL6A PSMD7 DTX2 HSD3BP4 FNTA AFF1 PLD2 MTHFD1 NLRP12 ST8SIA6 GTPBP3 SYT9
HNF1A PSMC3 AK1 DBNL PTPRN2 PRKCE ARID3A
